Organism: Sus scrofa
Source: Gene Ontology annotations
Aspect: cellular component
Evidence codes: IBA biological aspect of ancestor; IEA electronic annotation

Genes annotated directly (2):
- DHDDS: part of, IBA; IEA
- NUS1: part of, IEA; IBA

GO term: dehydrodolichyl diphosphate synthase complex
A protein complex which is capable of dehydrodolichyl diphosphate synthase activity.
Identifier: GO:1904423
Parent terms: is a polyprenyl diphosphate synthase complex
